GO term: TBP-class protein binding
Species: Homo sapiens
Database: Gene Ontology annotations
Description: Binding to a member of the class of TATA-binding proteins (TBP), including any of the TBP-related factors (TRFs).
Identifier: GO:0017025
Parent terms: is a general transcription initiation factor binding
Aspect: molecular function
Evidence codes: IBA biological aspect of ancestor; IDA direct assay; IEA electronic annotation; IPI physical interaction; TAS traceable author statement

Genes annotated directly (21):
- AHR (aryl hydrocarbon receptor): enables, IPI with TBP PMID:15641800
- BRF2 (BRF2 general transcription factor IIIB subunit): enables, IBA
- DR1 (down-regulator of transcription 1): enables, IDA PMID:18838386; IPI with TBP PMID:8670811; IBA
- DRAP1 (DR1 associated protein 1): enables, IPI with TBP PMID:8670811
- ESR1 (estrogen receptor 1): enables, IPI with UniProtKB:P13393 PMID:11595744
- GTF2A1 (general transcription factor IIA subunit 1): enables, IPI with TBP PMID:29111974; IPI with TBP PMID:7724559
- GTF2A2 (general transcription factor IIA subunit 2): enables, IPI with TBP PMID:7724559; IPI with TBP PMID:8626665; IBA
- GTF2B (general transcription factor IIB): enables, IPI with TBP PMID:9841876; IEA; IBA
- HHEX (hematopoietically expressed homeobox): enables, TAS PMID:19324893
- NR3C1 (nuclear receptor subfamily 3 group C member 1): enables, IPI with TBP PMID:19841061
- NR3C2 (nuclear receptor subfamily 3 group C member 2): enables, IPI with TBP PMID:20685853
- RUVBL1 (RuvB like AAA ATPase 1): enables, IDA PMID:11080158; IEA
- RUVBL2 (RuvB like AAA ATPase 2): enables, IDA PMID:11080158; IEA
- TAF1 (TATA-box binding protein associated factor 1): enables, IPI with UniProtKB:P53360 PMID:9660973; IEA; IBA
- TAF11 (TATA-box binding protein associated factor 11): enables, IPI with TBP PMID:29111974
- TAF12 (TATA-box binding protein associated factor 12): enables, IBA
- TAF13 (TATA-box binding protein associated factor 13): enables, IPI with TBP PMID:29111974
- TAF1B (TATA-box binding protein associated factor, RNA polymerase I subunit B): enables, TAS PMID:21921199
- TAF1L (TATA-box binding protein associated factor 1 like): enables, IPI with TBP PMID:12217962; IEA; IBA
- THRA (thyroid hormone receptor alpha): enables, IDA PMID:8524305
- YEATS2 (YEATS domain containing 2): enables, IPI with TBP PMID:18838386

Genes annotated directly: enables, IEA (5):
BRF1 CAND1 PSMC5 BTAF1 CAND2
